Organism: Bos taurus
Source: Gene Ontology annotations
Aspect: biological process
Evidence codes: ISS sequence or structural similarity

Genes annotated directly (1):
- METTL14 (methyltransferase 14, N6-adenosine-methyltransferase non-catalytic subunit): involved in, ISS

Further genes annotated to more specific terms (50):
ALKBH8, BCDIN3D, BUD23, DALRD3, DIMT1, EMG1, FBL, FDXACB1, FTSJ1, FTSJ3, GTPBP3, HSD17B10, LARP7, METTL1, METTL15, METTL2A, METTL5, METTL6, MRM1, NOP2, NSUN2, NSUN3, NSUN5, RAMAC, RNMT,
SARS1, SPOUT1, TARBP1, TFB1M, TFB2M, TGS1, THUMPD2, THUMPD3, TRDMT1, TRMT10A, TRMT10B, TRMT10C, TRMT112, TRMT13, TRMT44, TRMT5, TRMT6, TRMT61A, TRMT61B, TRMT9B, TYW2, TYW3, WDR4, WDR6, ZCCHC4

GO term: RNA methylation
Posttranscriptional addition of a methyl group to either a nucleotide or 2'-O ribose in a polyribonucleotide. Usually uses S-adenosylmethionine as a cofactor.
Identifier: GO:0001510
Parent terms: is a RNA modification; is a macromolecule methylation
Child terms with annotated genes: tRNA methylation (30); rRNA methylation (16); 7-methylguanosine cap hypermethylation (1); RNA (guanine-N7)-methylation (6); snRNA methylation (1)
